Disease: Hypoplasia of the cochlea
Species: Homo sapiens
Database: DisGeNET, all sources
UMLS: C2676974
Class: Finding

Score 0.1 to 0.3 (7):
- DDX11 (DEAD/H-box helicase 11)
- EYA1 (EYA transcriptional coactivator and phosphatase 1)
- FOXI1 (forkhead box I1)
- KCNJ10 (potassium inwardly rectifying channel subfamily J member 10)
- SLC26A4 (solute carrier family 26 member 4)
- SIX1 (SIX homeobox 1)
- SIX5 (SIX homeobox 5)
